Relations of Homo sapiens CEL in curated interaction databases, through Pathway Commons

CEL interacts with ATF2 (BIND) [PMID 15546613]; BPGM (IntAct) [PMID 21988832]; E2F1 (BIND) [PMID 11799067]; E2F4 (BIND) [PMID 11799067, 15525513, 15782160]; FUT1 (HPRD) [PMID 7768954]; HSP90B1 (HPRD) [PMID 7768954]; JUN (BIND) [PMID 15546613]; LTF (HPRD) [PMID 3995055]; MECP2 (BIND) [PMID 14633992]; NCOR1 (BIND) [PMID 15729358]; NCOR2 (BIND) [PMID 15729358]; PIAS2 (BIND) [PMID 15580267]; POLR2A (BIND) [PMID 15899964]; RBL2 (BIND) [PMID 15525513]; ST6GAL1 (HPRD) [PMID 7768954]; TAF1 (BIND) [PMID 15899964].